Organism: Homo sapiens
Source: Harmonizome dataset HMDB Metabolites of Enzymes
Set type: metabolite
Association: protein-metabolite associations by manual literature curation
Measurement: association by literature curation

Genes (34):
- LIPG (lipase G, endothelial type)
- APOA4 (apolipoprotein A4)
- CPT1A (carnitine palmitoyltransferase 1A)
- PNLIP (pancreatic lipase)
- CPT2 (carnitine palmitoyltransferase 2)
- DGAT1 (diacylglycerol O-acyltransferase 1)
- LIPE (lipase E, hormone sensitive type)
- PLB1 (phospholipase B1)
- APOB (apolipoprotein B)
- PNPLA4 (patatin like domain 4, phospholipase and triacylglycerol lipase)
- LIPF (lipase F, gastric type)
- LIPC (lipase C, hepatic type)
- MOGAT2 (monoacylglycerol O-acyltransferase 2)
- CEL (carboxyl ester lipase)
- MOGAT1 (monoacylglycerol O-acyltransferase 1)
- PNLIPRP1 (pancreatic lipase related protein 1)
- CETP (cholesteryl ester transfer protein)
- MTTP (microsomal triglyceride transfer protein)
- LPL (lipoprotein lipase)
- MGLL (monoglyceride lipase)
- DGAT2 (diacylglycerol O-acyltransferase 2)
- APOE (apolipoprotein E)
- SLC27A1 (solute carrier family 27 member 1)
- APOA1 (apolipoprotein A1)
- CD36 (CD36 molecule (CD36 blood group))
- PNPLA3 (patatin like domain 3, 1-acylglycerol-3-phosphate O-acyltransferase)
- APOA5 (apolipoprotein A5)
- CPT1B (carnitine palmitoyltransferase 1B)
- PNLIPRP2 (pancreatic lipase related protein 2 (gene/pseudogene))
- APOC3 (apolipoprotein C3)
- P4HB (prolyl 4-hydroxylase subunit beta)
- MOGAT3 (monoacylglycerol O-acyltransferase 3)
- LIPA (lipase A, lysosomal acid type)
- CES1 (carboxylesterase 1)

Gene set: TG(20:5(5Z,8Z,11Z,14Z,17Z)/18:0/20:5(5Z,8Z,11Z,14Z,17Z))
Link: http://www.hmdb.ca/metabolites/HMDB55697
